PMC2801177__F4
Homo sapiens, Harmonizome dataset PFOCR Pathway Figure Associations 2024

Identification of candidate molecular network for miRNAs most highly changed in response to DEP (Pathway Figure Optical Character Recognition, )

Study: PMC2801177
Link: https://pfocr.wikipathways.org/figures/PMC2801177__F4.html
Set type: pathway
Association: protein-pathway associations extracted from figures in published literature
Measurement: association by literature curation

Genes (22):
- HSPA5 (heat shock protein family A (Hsp70) member 5)
- CUL4A (cullin 4A)
- TNPO1 (transportin 1)
- NR5A2 (nuclear receptor subfamily 5 group A member 2)
- TRPC1 (transient receptor potential cation channel subfamily C member 1)
- BMP2 (bone morphogenetic protein 2)
- PTEN (phosphatase and tensin homolog)
- SNAP25 (synaptosome associated protein 25)
- NCOA1 (nuclear receptor coactivator 1)
- ACVR2B (activin A receptor type 2B)
- SHROOM3 (shroom family member 3)
- EPS8 (EGFR pathway substrate 8, signaling adaptor)
- CEBPB (CCAAT enhancer binding protein beta)
- PLK2 (polo like kinase 2)
- ZBTB44 (zinc finger and BTB domain containing 44)
- PITX2 (paired like homeodomain 2)
- NR3C2 (nuclear receptor subfamily 3 group C member 2)
- CFTR (CF transmembrane conductance regulator)
- GATA3 (GATA binding protein 3)
- BMPR2 (bone morphogenetic protein receptor type 2)
- DNAJA2 (DnaJ heat shock protein family (Hsp40) member A2)
- ESRRG (estrogen related receptor gamma)
